Gene set: MP:0003857 abnormal hindlimb zeugopod morphology
Species: Mus musculus
Database: Enrichr library MGI Mammalian Phenotype 2017
Set type: genes associated with a phenotype

Genes (9):
Hoxa11, Xylt1, Tbx3, Zbtb16, Fstl1, Shh, Vps25, Ror2, Prrx1
